Organism: Bos taurus
Source: Gene Ontology annotations
Aspect: biological process
Evidence codes: IBA biological aspect of ancestor; ISS sequence or structural similarity

Genes annotated directly (2):
- SIDT2 (SID1 transmembrane family member 2): involved in, IBA
- YBX1 (Y-box binding protein 1): involved in, ISS

Further genes annotated to more specific terms (76):
- PNPT1 (polyribonucleotide nucleotidyltransferase 1)
- MRPL18 (mitochondrial ribosomal protein L18)
- FMR1 (Fragile X messenger ribonucleoprotein 1)
- ALYREF (Aly/REF export factor)
- THOC3 (THO complex subunit 3)
- LOC538435 (heterogeneous nuclear ribonucleoproteins A2/B1)
- MAGOH (mago homolog, exon junction complex subunit)
- LOC615581 (nuclear RNA export factor 3)
- FXR2 (FMR1 autosomal homolog 2)
- THOC7 (THO complex subunit 7)
- THOC5 (THO complex subunit 5)
- KIF5C (kinesin family member 5C)
- NUP98 (nucleoporin 98 and 96 precursor)
- KPNB1 (karyopherin subunit beta 1)
- PHAX (phosphorylated adaptor for RNA export)
- XPO5 (exportin 5)
- NUP107 (nucleoporin 107)
- SARNP (SAP domain containing ribonucleoprotein)
- GLE1 (GLE1 RNA export mediator)
- POM121C (POM121 transmembrane nucleoporin C)
- ENY2 (ENY2 transcription and export complex 2 subunit)
- TPR (translocated promoter region, nuclear basket protein)
- XPO1 (exportin 1)
- G5E619
- NUTF2
- SLBP (stem-loop histone mRNA binding protein)
- NUP35 (nucleoporin 35)
- ZFP36 (ZFP36 ring finger protein)
- NCBP1 (nuclear cap binding protein subunit 1)
- TOMM20L (translocase of outer mitochondrial membrane 20 like)
- NXF1 (nuclear RNA export factor 1)
- NUP214 (nucleoporin 214)
- NUP93 (nucleoporin 93)
- THOC1 (THO complex subunit 1)
- DDX39B (DExD-box helicase 39B)
- NUP62 (nucleoporin 62)
- SNUPN (snurportin 1)
- NUP160 (nucleoporin 160)
- TOMM20 (translocase of outer mitochondrial membrane 20)
- THOC6 (THO complex subunit 6)
- XPOT (exportin for tRNA)
- HNRNPA2B1 (heterogeneous nuclear ribonucleoprotein A2/B1)
- TST (thiosulfate sulfurtransferase)
- EIF4A3 (eukaryotic translation initiation factor 4A3)
- NCBP2 (nuclear cap binding protein subunit 2)
- NXT2
- DDX19A (DEAD-box helicase 19A)
- NXF3 (nuclear RNA export factor 3)
- PCID2 (PCI domain containing 2)
- A0A3Q1N2B6
- NUP153 (nucleoporin 153)
- NCBP3 (nuclear cap binding subunit 3)
- SEM1 (SEM1 26S proteasome subunit)
- DDX25 (DEAD-box helicase 25)
- FYTTD1 (forty-two-three domain containing 1)
- NXT1
- ZC3H11D (zinc finger CCCH-type containing 11D)
- NXF2 (nuclear RNA export factor 2)
- LOC132346044 (GTP-binding nuclear protein Ran-like)
- NUP133 (nucleoporin 133)
- F1N235
- RBM33 (RNA binding motif protein 33)
- PABPN1 (poly(A) binding protein nuclear 1)
- LOC132344734 (nuclear RNA export factor 3-like)
- RAN (RAN, member RAS oncogene family)
- THOC2 (THO complex subunit 2)
- FXR1 (FMR1 autosomal homolog 1)
- LOC785244 (nuclear RNA export factor 3)
- NUP155 (nucleoporin 155)
- RBM15B (RNA binding motif protein 15B)
- POLDIP3 (DNA polymerase delta interacting protein 3)
- EIF4E (eukaryotic translation initiation factor 4E)
- SRSF3 (serine and arginine rich splicing factor 3)
- NUP85 (nucleoporin 85)
- MCM3AP (minichromosome maintenance complex component 3 associated protein)
- RAE1 (ribonucleic acid export 1)

GO term: RNA transport
The directed movement of RNA, ribonucleic acids, into, out of or within a cell, or between cells, by means of some agent such as a transporter or pore.
Identifier: GO:0050658
Parent terms: is a nucleic acid transport; is a establishment of RNA localization
Child terms with annotated genes: RNA import into nucleus (4); RNA export from nucleus (59); RNA import into mitochondrion (6); mRNA transport (58); rRNA transport (3); snRNA transport (6); tRNA transport (5); miRNA transport (2)
